GO term: regulation of interleukin-5 production
Species: Rattus norvegicus
Database: Gene Ontology annotations
Description: Any process that modulates the frequency, rate, or extent of interleukin-5 production.
Identifier: GO:0032674
Synonyms: regulation of IL-5 production
Parent terms: is a regulation of cytokine production
Regulates: regulates interleukin-5 production
Child terms with annotated genes: negative regulation of interleukin-5 production (7); positive regulation of interleukin-5 production (13)
Aspect: biological process
Evidence codes: ISO sequence orthology

Genes annotated directly (1):
- Il5ra (interleukin 5 receptor subunit alpha): acts upstream of or within, ISO

Shown not to apply (1):
- Lgals5 (galectin 5): involved in, ISO

Further genes annotated to more specific terms (20):
Rara, Il17rb, Il17ra, Tnfrsf21, Lilrb4, Epx, Scgb1a1, Il9, Pde4d, Prkcz, Tslp, Il1rap, Lef1, Il33, Nlrp3, Il1rl1, Crlf2, Ifnl1, Foxp3, Gata3
